Organism: Gallus gallus
Source: Gene Ontology annotations
Aspect: biological process
Evidence codes: IEA electronic annotation

Genes annotated directly (1):
- DPEP1 (dipeptidase 1): involved in, IEA

GO term: antibiotic metabolic process
The chemical reactions and pathways involving an antibiotic, a substance produced by or derived from certain fungi, bacteria, and other organisms, that can destroy or inhibit the growth of other microorganisms.
Identifier: GO:0016999
Synonyms: antibiotic metabolism
Parent terms: is a metabolic process
